# alkane 1-monooxygenase activity

Organism: Rattus norvegicus
Source: Gene Ontology annotations
Aspect: molecular function
Evidence codes: IBA biological aspect of ancestor; IMP mutant phenotype

Catalysis of the reaction: octane + reduced rubredoxin + O2 = 1-octanol + oxidized rubredoxin + H2O.

Genes annotated directly (5):
- Cyp4a3 (cytochrome P450, family 4, subfamily a, polypeptide 3): enables, IMP PMID:12857783; IBA
- Cyp4a2l1 (cytochrome P450, family 4, subfamily a, polypeptide 2 like 1): enables, IMP PMID:12857783; IBA
- Cyp4a2 (cytochrome P450, family 4, subfamily a, polypeptide 2): enables, IMP PMID:12857783; IBA
- Cyp4a1 (cytochrome P450, family 4, subfamily a, polypeptide 1): enables, IMP PMID:12857783; IBA
- Cyp4a8 (cytochrome P450, family 4, subfamily a, polypeptide 8): enables, IBA

Identifier: GO:0018685
Synonyms: alkane 1-hydroxylase activity
Parent terms: is a oxidoreductase activity, acting on paired donors, with incorporation or reduction of molecular oxygen, reduced iron-sulfur protein as one donor, and incorporation of one atom of oxygen
